Gene list: RETNLA+ Interstitial Macrophages 3 Culemann Et Al. 2019
Species: Homo sapiens
Database: Enrichr library MAGNET 2023
Set type: genes differentially expressed in disease samples or models against controls
Resource: https://magnet-winterlab.herokuapp.com/

Genes (251):
ABCA9, ABHD12, ACAT1, ACOT13, ADGRE1, AHNAK, AHNAK2, ALDH2, ALOX5, ANG, ANP32A, ANXA11, ANXA6, AP1B1, AP2A2, AP2M1, APLP2, AQP1, ATRAID, BIN1, BLVRB, BORCS6, C1QA, C1QB, C1QC,
C4B, CALM2, CCL24, CD163, CD302, CD33, CD36, CD37, CD48, CD63, CD81, CDKN2C, CFH, CLEC10A, CLN8, CLTA, CLTB, CLTC, CNPY2, COLEC12, COMT, CRACR2B, CSF1R, CST3, CTSB,
CTSC, CYB5A, CYB5R3, DAB2, DGUOK, DHRS3, DNASE1L1, DOK2, DSE, DSTN, DUSP22, DUSP6, ECM1, EHD4, EID1, EPS15, EPS8, ETV1, EVI5, F13A1, FCGR2B, FCGRT, FCHO2, FEZ2, FGFR1,
FKBP1A, FNTA, FOLR2, FOXN3, FOXP1, FRMD4B, FXYD2, GABARAPL1, GAS6, GAS7, GATM, GLTP, GLUL, GPR183, GPR34, GSTM1, GYPC, HACD4, HCST, HEXA, HFE, HIGD2A, HMGN1, HMOX2, HP1BP3,
HPGD, HPGDS, HPRT1, IDH2, IGF1, IGFBP4, IGHM, ITM2B, ITPRIPL2, ITSN1, KIF1B, LAMP1, LAMP2, LAPTM4A, LEPROT, LGMN, LIFR, LIPA, LTC4S, LY96, LYL1, LYVE1, MAF, MAFB, MALAT1,
MBNL1, MEF2C, MGST3, MID1IP1, MPP1, MRC1, MRFAP1, MTSS1, MYO5A, NCOA4, NDFIP1, NDUFS7, NENF, NHERF2, NINJ1, NISCH, NPL, NR3C1, NRP1, NUDT9, OAT, P2RY12, P2RY6, PDLIM1, PDLIM4,
PEPD, PF4, PGRMC1, PINK1, PKIG, PLTP, PMP22, POLR3GL, PON2, PPIA, PPP3CA, PRCP, PROS1, PRUNE2, PSD3, PTAFR, PTPN18, PTS, QPCT, RAB11A, RAB11FIP5, RAB31, RABAC1, RALBP1, RAPGEF6,
RASGRP3, RASSF4, RFK, RGL1, RGS10, RGS18, RIN2, RNASE4, RNF13, RNF130, RSRP1, S100A1, S100A6, S1PR1, SBDS, SCAMP2, SDHC, SEC14L1, SEC62, SELENBP1, SERINC3, SESN1, SGPP1, SH3BGRL, SLC29A1,
SLC48A1, SLCO2B1, SMAGP, SMIM10L1, SNX2, SNX3, SNX5, SNX6, SNX8, SPRED1, SPTBN1, SSH2, STAB1, STARD8, STK17B, SULF2, SULT1A1, TACC1, TCF4, TCN2, TEP1, TEX264, TGFBR2, TIMD4, TIMP2,
TIPE2, TLR7, TMEM106A, TMEM141, TMEM37, TMEM50A, TMEM59, TNFSF12, TNS1, TPPP3, TPRG1L, TRIM47, TRMT1, TSC22D3, TSEN34, TSLP, TSPAN17, TSPAN4, TXNIP, UNC93B1, VAT1, VKORC1, WWP1, YPEL3, ZBTB20,
ZFP36L1
